Organism: Homo sapiens
Source: Harmonizome dataset PFOCR Pathway Figure Associations 2023
Set type: pathway

Genes (7):
- ARAF (A-Raf proto-oncogene, serine/threonine kinase)
- BRAF (B-Raf proto-oncogene, serine/threonine kinase)
- HRAS (HRas proto-oncogene, GTPase)
- IGF1R (insulin like growth factor 1 receptor)
- KRAS (KRas proto-oncogene, GTPase)
- NRAS (NRAS proto-oncogene, GTPase)
- PDGFRB (platelet derived growth factor receptor beta)

Set: PMC3248170__F1
Therapeutic Strategies to Overcome Acquired Resistance to BRAF or MEK Inhibitors in BRAF Mutant Cancers (Pathway Figure Optical Character Recognition, )
Study: PMC3248170
Link: https://pfocr.wikipathways.org/figures/PMC3248170__F1.html
